Organism: Homo sapiens
Source: Rat Genome Database disease ontology annotations
Evidence codes: IAGP association of genotype and phenotype

Genes annotated directly (6):
- DYNC1H1 (dynein cytoplasmic 1 heavy chain 1): IAGP from ClinVar; IAGP from ClinVar PMID:17576681; IAGP from ClinVar PMID:18414213; 5 more
- EP300 (EP300 lysine acetyltransferase): IAGP from ClinVar PMID:28492532
- FAT1 (FAT atypical cadherin 1): IAGP from ClinVar; IAGP from ClinVar PMID:26489027; IAGP from ClinVar PMID:28492532
- ITPR1 (inositol 1,4,5-trisphosphate receptor type 1): IAGP from ClinVar PMID:19423733; IAGP from ClinVar PMID:20437544; IAGP from ClinVar PMID:25741868; 2 more
- KIF26B (kinesin family member 26B): IAGP from ClinVar
- MTCL1 (microtubule crosslinking factor 1): IAGP from ClinVar PMID:23902687

Further genes annotated to more specific terms (66):
ATXN7, NID1, ATXN1, PDYN, TTBK2, MME, PRDM16, SAMD9L, HSPA5, SPG21, AFG3L2, PDIA3, DNMT1, TMEM240, EEF2, STUB1, BECN1, S100B, TRPC3, SPTBN2, HMOX1, ATXN2, PLD3, HYOU1, CACNA1G,
CACNA1A, NPTX1, PNPT1, ATXN8, ZFHX3, PUM1, TBP, ELOVL5, ATXN10, HSPA8, NOP56, DAB1, ATXN8OS, KCNC3, SLC18A2, GRID2, RUBCN, ELOVL4, TGM6, P4HB, NQO1, ATXN3, SLC9A1, CDH1, SMYD3,
TCEAL4, TH, PPP2R2B, THAP11, PRX, CCDC88C, CAMTA1, FGF14, PRKCG, CAMTA2, BEAN1, ATN1, GRM1, KCND3, FAT2, ATP5F1B

Disease: autosomal dominant cerebellar ataxia
A cerebellar ataxia that has material basis in autosomal dominant inheritance.
Identifier: DOID:1441
Parent terms: is a autosomal dominant disease; is a cerebellar ataxia
Child terms with annotated genes: spinocerebellar ataxia 5 (1); spinocerebellar ataxia 1 (1); spinocerebellar ataxia 2 (1); spinocerebellar ataxia 6 (1); spinocerebellar ataxia 4 (1); spinocerebellar ataxia 7 (2); spinocerebellar ataxia 8 (2); spinocerebellar ataxia 10 (1); spinocerebellar ataxia 11 (1); spinocerebellar ataxia 12 (1); spinocerebellar ataxia 13 (1); spinocerebellar ataxia 14 (1); spinocerebellar ataxia 15 (2); spinocerebellar ataxia 17 (9); autosomal dominant cerebellar ataxia, deafness and narcolepsy (1); spinocerebellar ataxia 19/22 (2); spinocerebellar ataxia 21 (1); spinocerebellar ataxia 23 (1); spinocerebellar ataxia 25 (1); spinocerebellar ataxia 26 (1); spinocerebellar ataxia 27A (1); spinocerebellar ataxia 28 (1); spinocerebellar ataxia 29 (1); spinocerebellar ataxia 31 (1); spinocerebellar ataxia 34 (1); spinocerebellar ataxia 35 (1); spinocerebellar ataxia 36 (1); spinocerebellar ataxia 37 (1); spinocerebellar ataxia 38 (1); spinocerebellar ataxia 40 (1); GRID2-related spinocerebellar ataxia (1); nonprogressive cerebellar ataxia with mental retardation (6); dentatorubral-pallidoluysian atrophy (1); spinocerebellar ataxia 27B (1); spinocerebellar ataxia 44 (1); spinocerebellar ataxia 45 (2); spinocerebellar ataxia 46 (2); cerebellar ataxia type 42 (1); cerebellar ataxia type 47 (1); cerebellar ataxia type 41 (1); cerebellar ataxia type 43 (1); cerebellar ataxia type 48 (1); Machado-Joseph disease (5); Spinocerebellar Ataxia 49 (1); Spinocerebellar Ataxia 50 (2); Spinocerebellar Ataxia 51 (1); Spinocerebellar Ataxia 42, Early-Onset, Severe, with Neurodevelopmental Deficits (1)
